ribonuclease III activity
Escherichia coli K-12, Gene Ontology annotations

Catalysis of the endonucleolytic cleavage of RNA with 5'-phosphomonoesters and 3'-OH termini; makes two staggered cuts in both strands of dsRNA, leaving a 3' overhang of 2 nt.

Identifier: GO:0004525
Parent terms: is a RNA endonuclease activity producing 5'-phosphomonoesters, hydrolytic mechanism; is a double-stranded RNA-specific ribonuclease activity
Aspect: molecular function
Evidence codes: IBA biological aspect of ancestor; IDA direct assay; IEA electronic annotation

Genes annotated directly (1):
- rnc (RNase III): enables, IDA PMID:1091644; IEA; IBA
